Organism: Homo sapiens
Source: ChEA3 tissue library, pancreas
Content: genes co-expressed with the factor in samples of this tissue

Co-expressed genes (300):
PGBD4, PPIAL4G, CNDP1, MIR9-1HG, IBA57, AICDA, INTS6, CNR2, PCNX2, SULT1A1, GPLD1, ARIH1, MYADML, TBR1, GDPGP1, ALG14, TMEM239, FAM110D, ZNF284, RP5-994D16.11, GAN, MS4A10, KB-1980E6.2, CSF2RA, SCRG1,
MARVELD2, CDKL1, RHD, RP11-21G15.1, OR7E21P, CD3G, KLLN, MYO3B, RP11-93O17.2, TRIM72, SLC35G3, SCUBE1, SFI1, ZNF66, SYCP3, SRGAP2B, SERAC1, RPS2P45, CELF5, NDUFB4P2, NIFKP4, RP11-503N18.5, AC008686.1, RP11-66N5.2, MTND2P40,
LMO3, EFR3B, PPIL6, GCM1, GRM3, EMX2, CTAGE12P, MARK2P8, BRD7P1, CRB1, MTHFD2P1, CTD-2538A21.1, OR2H2, OTUD4P1, RP11-531F16.3, RP11-703I16.3, KRTAP5-4, ABC7-42418200C9.1, RP11-420K14.1, RP11-638L3.4, RP11-104C4.6, RPL7AP69, RPL22P18, ZNF72BP, AC090453.1,
SLC25A48, GPR85, PRAMEF17, RP11-159K7.1, VN1R8P, DNAJB5P1, RPS3AP46, RP11-43P5.1, CTD-3233P19.8, MTATP8P2, PDGFA, CTD-2062F14.2, CDY7P, MTND1P14, RP11-266E8.2, SEC63P2, RP5-928E24.4, CTD-2299E8.1, UBE2NL, ZNF736P11Y, RP11-480O10.2, PPP1R12BP1, GBP1P1, UBE2HP1, OR7E55P,
RP5-964H19.2, HMGN1P14, RP3-455H14.1, PPM1N, RP11-329N22.2, MTND5P21, AC091493.1, CMB9-14B22.1, MKRN5P, LARP1BP1, ERHP1, RP3-341D10.1, RP13-383K5.4, AFMID, GNAQP1, OR8B5P, RPGRIP1, AC025263.3, RP6-159A1.2, RP11-350G24.2, DASS-23B5.1, RP11-534I8.1, SALL3, RP11-548N1.1, PSMC1P3,
UBTFL9, RP11-1217F2.22, FARSBP1, SDHCP4, AK6P2, RP11-382J24.2, ZNF92P2, RP11-307L3.2, RP4-673D20.6, MYOG, OR7E148P, VEZF1P1, CYCSP35, AC004386.4, HTATSF1P1, LYPD4, UBTFL11, IMPDH1P6, RPS5P7, FGF8, SDAD1P2, SHLD2P2, MTND4P13, FUCA1P1, CCNDBP1,
OPRK1, TSPY5P, RP11-472B18.1, RP11-113I24.1, DCUN1D3, RP11-792A8.3, MSX1, BCDIN3D, RP11-347H15.2, WIF1, CDC42SE1, OR7E35P, RP1-296G17.3, RP11-451G4.2, RP11-628J14.1, RP11-354K4.1, TUBB4BP7, TTC39C, RP11-532L16.1, AC010733.5, AKAP17BP, TPT1P11, RAD51AP1P1, RP11-473P24.2, DDX6P2,
AC004938.5, NPM1P14, RPL23AP19, AC017078.1, SHCBP1L, ZNF723, CCNL2P1, OFD1P17, KIAA1210, IFNL3P1, TPT1P12, FAM76A, AC073055.2, ZNF285, RP11-364M6.1, MS4A2, GTF2IRD2P1, RP4-775C13.1, MTRNR2L4, ERBB4, RPS20P35, PPP1R2B, SLC13A1, YWHAQP7, ADRB1,
CT55, AC073264.10, ZNF688, RP11-883G10.1, RNASEH2B, RP11-309P22.1, PCDHB1, EIF2S2P5, CIBAR1P1, RPL6P21, RP11-362F19.2, GPATCH2, RHOXF2B, CD47, FGF18, TPM4P1, KXD1, RP11-342F17.2, PAX1, RP1-34L19.1, USF1, RP11-608O8.2, RP11-114M5.1, HMGB3P5, ERVFRD-1,
EYA1, RP11-494M8.1, IL5RA, SPATA6, ZNF519P3, LRRC37A, ZNF849P, SPMIP2, HNRNPA1P47, ZNF733P, ENO4, HNRNPA1P28, RPL7P36, RP1-292B18.1, RP11-474L11.5, RP4-791C19.1, AC083899.1, TEX56P, NT5C3AP1, CACNG2, HS3ST3B1, NAP1L1P2, NPM1P11, LILRA5, RPS6P21,
RPS3AP5, RP11-163G10.2, RP11-631M6.3, ZNF652, PRKN, USP44, KIAA0825, RBM17P4, SDC3, SERBP1P1, ST13P3, TMPRSS11B, ELAVL3, LGI1, CFAP251, TNIP3, STAR, ZNF333, DLX6, RP11-613H2.2, HNRNPA1P23, CFAP53, RP11-383G6.4, RP11-359H18.2, H2BC26,
GSTA9P, ZNF680P1, MTND5P29, BNIP3P8, KLHL34, GON4L, ZNF736P1Y, RP11-358L22.2, RPL21P135, PSG2, SLC26A4, WNT3, SVIL2P, DPPA4, ZNF268, PRSS3P1, CCT8P1, YWHAZP3, BTBD7P1, ZBTB20, RP11-345I18.4, RP11-694O4.1, PGK1P2, RPL7AP64, SYT14

Transcription factor: PPARA (peroxisome proliferator activated receptor alpha)
